Keratoconus 5
Rattus norvegicus, Rat Genome Database disease ontology annotations

Identifier: DOID:9003542
Synonyms: KTCN5
Parent terms: is a keratoconus
Evidence codes: ISO sequence orthology

Genes annotated directly (1):
- Homer3 (homer scaffold protein 3): ISO from ClinVar
